Structure: kidney (part 2 of 2)
Species: Danio rerio
Database: Alliance of Genome Resources curated wild-type expression
Description: Cavitated compound organ located in the pleuroperitoneal cavity where hematopoiesis and filtering of blood occur.
Identifier: ZFA:0000529
Synonyms: mesonephros
Parent terms: is a cavitated compound organ; part of renal system; part of immune system; part of pleuroperitoneal region
Child terms with annotated genes: head kidney (149); posterior kidney (11); nephron (36); renal duct (27); nephron progenitor (5); kidney cell (7)
Aspect: zebrafish anatomy

Genes expressed here, continued:
- il4r.2: (Adult, RT-PCR) PMID:22547699
- il6: (Adult, RT-PCR) PMID:22107841
- il6r: (Adult, RT-PCR) PMID:22107841
- il6st: (Adult, RT-PCR) PMID:22107841
- il7: (Adult, RNA in situ) PMID:31822609
- illr1: (Adult, RT-PCR) PMID:16467987
- illr3: (Adult, RT-PCR) PMID:16467987
- illr4: (Adult, RT-PCR) PMID:16467987
- ins: (Adult, RT-PCR) PMID:28380670
- insb: (Adult, RT-PCR) PMID:28380670
- insra: (Adult, RT-PCR) PMID:20138234
- insrb: (Adult, RT-PCR) PMID:20138234
- irak4: (Adult, RT-PCR) PMID:15829296
- irf1a: (Adult, RT-PCR) PMID:27418527; (Adult, RT-PCR) PMID:28373105
- irf1b: (Adult, RT-PCR) PMID:28373105; (Adult, RT-PCR) PMID:25535281; 1 more
- irf4a: (Adult, RT-PCR) PMID:27856326; (Adult, RT-PCR) PMID:25735871
- irf4b: (Adult, RT-PCR) PMID:25735871; (Adult, RT-PCR) PMID:27856326
- irf5 (interferon regulatory factor 5): (Adult, RT-PCR) PMID:27856326; (Adult, RT-PCR) PMID:20637800
- irf7: (Adult, RT-PCR) PMID:20637800
- irf9: (Adult, RT-PCR) PMID:24990885
- irs1: (Adult, RT-PCR) PMID:29390112
- isca1: (Adult, RT-PCR) PMID:27614751
- ism1: (Adult, RT-PCR) PMID:34302859
- itgb1a: (Adult, RT-PCR) PMID:16787535
- itgb1b: (Adult, RT-PCR) PMID:16787535
- itgb1b.1: (Adult, RT-PCR) PMID:16787535
- itgb1b.2: (Adult, RT-PCR) PMID:16787535
- itln1: (Adult, RT-PCR) PMID:30195915; (Adult, RT-PCR) PMID:19100836
- itln6: (Adult, RT-PCR) PMID:19100836
- jak3: (Adult, RT-PCR) PMID:36291730
- kcna1a: (Adult, RT-PCR) PMID:23636770
- kcnh1b: (Adult, RT-PCR) PMID:22927438
- kcnh2a (potassium voltage-gated channel subfamily H member 2a): (Adult, RT-PCR) PMID:20438705
- kcnh2b: (Adult, RT-PCR) PMID:20438705
- kcnh6a (potassium voltage-gated channel subfamily H member 6a): (Adult, RT-PCR) PMID:20438705
- kcnj10a: (Adult, RT-PCR) PMID:23636770
- kcnk5a (potassium two pore domain channel subfamily K member 5a): (Adult, RT-PCR) PMID:24453984
- kcnk5b: (Adult, RT-PCR) PMID:24453984
- keap1a: (Adult, RT-PCR) PMID:18057000
- keap1b: (Adult, RT-PCR) PMID:18057000
- kif11: (Adult, RT-PCR) PMID:36513626
- kif21a: (Adult, RT-PCR) PMID:37932480
- kif3a (kinesin family member 3A): (Adult, RT-PCR) PMID:27470972
- kiss1: (Adult, RT-PCR) PMID:18509165
- kiss1rb: (Adult, RT-PCR) PMID:18509165; (Adult, RT-PCR) PMID:22499582
- kiss2: (Adult, RT-PCR) PMID:18927220
- kita: (Adult, RT-PCR) PMID:20200213
- kitb: (Adult, RT-PCR) PMID:20200213
- kitlga: (Adult, RT-PCR) PMID:20200213
- kitlgb: (Adult, RT-PCR) PMID:20200213
- kl: (Adult, RNA-seq) PMID:31509740; (Adult, RT-PCR) PMID:21725870
- klf1: (Adult, RT-PCR) PMID:38040044
- klf17: (Adult, RT-PCR) PMID:35222539
- kmt2a: (Adult, RT-PCR) PMID:21155757
- kras: (Adult, RT-PCR) PMID:18682746
- lats1: (Adult, RT-PCR) PMID:19842174
- lats2: (Adult, RT-PCR) PMID:19842174
- lbh (LBH regulator of WNT signaling pathway): (Adult, western) PMID:25999792
- lcp1: (Juvenile:Days 45-89, RNA in situ) PMID:17517602
- ldb1a: (Adult, RT-PCR) PMID:16815859
- lhb: (Adult, RT-PCR) PMID:15728795
- lifrb: (Adult, RT-PCR) PMID:18201692
- lmna: (Adult, RT-PCR) PMID:21479207
- lmo2: (Adult, RT-PCR) PMID:36291730
- lpar1: (Adult, RT-PCR) PMID:18606866
- lsm14b: (Adult, RT-PCR) PMID:20979248
- lss (lanosterol synthase (2,3-oxidosqualene-lanosterol cyclase)): (Adult, RT-PCR) PMID:24357328
- lta: (Adult, RT-PCR) PMID:15759114
- lygl1: (Adult, RT-PCR) PMID:36551460
- lygl2: (Adult, RT-PCR) PMID:36551460
- lyz: (Adult, RT-PCR) PMID:36551460; (Larval:Day 5, RNA in situ) PMID:23449473; 3 more
- lztfl1: (Juvenile:Days 45-89, RT-PCR) PMID:31293455
- m17: (Adult, RT-PCR) PMID:18201692
- mafb: (Adult, RT-PCR) PMID:27418527
- malat1: (Adult, RT-PCR) PMID:30248354
- manf: (Adult, RT-PCR) PMID:22898306
- map1lc3b: (Adult, western) PMID:22290406
- mapda: (Adult, RT-PCR) PMID:17950365
- mapk3: (Adult, RT-PCR) PMID:17999625
- mbtps1: (Adult, RT-PCR) PMID:24178295
- mcl1a: (Adult, RT-PCR) PMID:16888646
- mcl1b: (Adult, RT-PCR) PMID:16888646
- mcoln1a: (Adult, RT-PCR) PMID:23585356
- mcoln1b: (Adult, RT-PCR) PMID:23585356
- mecp2: (Adult, RT-PCR)
- mef2ca: (Adult, RT-PCR) PMID:26705761
- mef2cb: (Adult, RT-PCR) PMID:26705761
- melk (maternal embryonic leucine zipper kinase): (Adult, RT-PCR) PMID:16024803
- mep1a.2: (Adult, RT-PCR) PMID:17516848
- mep1ba: (Adult, RT-PCR) PMID:17516848
- mettl3: (Adult, RT-PCR) PMID:29196300
- mgst1.1: (Adult, RT-PCR) PMID:25461745
- mgst1.2: (Adult, RT-PCR) PMID:25461745
- mgst2: (Adult, RT-PCR) PMID:25461745
- mgst3a (microsomal glutathione S-transferase 3a): (Adult, RT-PCR) PMID:25461745
- mgst3b: (Adult, RT-PCR) PMID:25461745
- mhc1zba: (Adult, RT-PCR) PMID:24287892
- mhc1zda: (Adult, RT-PCR) PMID:24287892
- mhc1zea: (Adult, RT-PCR) PMID:24287892
- mhc1zfa: (Adult, RT-PCR) PMID:24287892
- mhc1zja: (Adult, RT-PCR) PMID:24287892
- mhc1zka: (Adult, RT-PCR) PMID:24287892
- mif: (Adult, RT-PCR) PMID:18068224
- mir214a: (Adult, RNA in situ) PMID:29487295
- mks1: (Adult, RT-PCR) PMID:33574160
- mlnl: (Adult, RT-PCR) PMID:23500008
- mlnr: (Adult, RT-PCR) PMID:23500008
- mov10a: (Adult, RT-PCR) PMID:35886872
- mov10b.1: (Adult, RT-PCR) PMID:35886872
- mov10b.2: (Adult, RT-PCR) PMID:35886872
- mpeg1.1 (macrophage expressed 1, tandem duplicate 1): (Adult, RT-PCR) PMID:41439955; (Adult, RT-PCR) PMID:35216498; 2 more
- mpx (myeloid-specific peroxidase): (Adult, RT-PCR) PMID:41439955; (Adult, RT-PCR) PMID:35216498; 8 more
- mrc1b: (Adult, RT-PCR) PMID:25988382
- msmo1: (Juvenile:Days 45-89, RNA in situ) PMID:32430393
- mt2: (Larval:Days 7-13, RNA in situ) PMID:15276328; (Adult, RT-PCR) PMID:26571427
- mtbl: (Adult, RT-PCR) PMID:26571427
- mtch2: (Adult, RT-PCR) PMID:27468124
- mthfr: (Juvenile:Days 30-44, RT-PCR) PMID:38324257
- mxa (myxovirus (influenza) resistance A): (Adult, RT-PCR) PMID:27856326; (Adult, RT-PCR) PMID:16777275
- mxc: (Adult, RT-PCR) PMID:31293590
- myb: (Larval:Day 5, RNA in situ) PMID:24787902; (Larval:Day 5, RNA in situ) PMID:26131719; 8 more
- myd88: (Adult, RT-PCR) PMID:27856326
- nccrp1: (Adult, RT-PCR) PMID:36291730
- ncor1 (nuclear receptor corepressor 1): (Adult, RT-PCR) PMID:27756201
- ncor2: (Adult, RT-PCR) PMID:27756201
- neo1a: (Adult, RT-PCR) PMID:12351191
- nfe2l2a: (Adult, RT-PCR) PMID:22174413
- nfe2l2b (nfe2 like bZIP transcription factor 2b): (Adult, RT-PCR) PMID:22174413
- nfr (notochord formation related): (Adult, RT-PCR) PMID:19688271
- ngfb: (Adult, RT-PCR) PMID:35737348
- nitr12: (Adult, RT-PCR) PMID:20012603
- nitr13 (novel immune-type receptor 13): (Adult, RT-PCR) PMID:20012603
- nitr4a: (Adult, RT-PCR) PMID:20012603
- nitr5: (Adult, RT-PCR) PMID:20012603
- nitr8: (Adult, RT-PCR) PMID:20012603
- nitr9: (Adult, western) PMID:23049557; (Adult, RT-PCR) PMID:20012603; 1 more
- nkl.1 (NK-lysin tandem duplicate 1): (Adult, RT-PCR) PMID:25813149
- nkl.2: (Adult, RT-PCR) PMID:25813149
- nkl.3: (Adult, RT-PCR) PMID:35216498; (Adult, RT-PCR) PMID:25813149
- nkl.4: (Adult, RT-PCR) PMID:25813149; (Adult, RT-PCR) PMID:36291730; 1 more
- nkx1-2a: (Adult, RT-PCR) PMID:38798028
- nlrb5: (Adult, RT-PCR) PMID:24858030
- nlrb6: (Adult, RT-PCR) PMID:24858030
- nod1: (Adult, RT-PCR) PMID:19699229
- nod2: (Adult, RT-PCR) PMID:19699229; (Adult, RT-PCR) PMID:27856326
- nomo (nodal modulator): (Adult, RT-PCR) PMID:30539698
- nos2a: (Adult, RT-PCR) PMID:19501636
- nos2b: (Adult, RT-PCR) PMID:19501636
- npc1: (Adult, RT-PCR) PMID:29897878
- npr1a: (Adult, RT-PCR) PMID:30018004
- npr1b: (Adult, RT-PCR) PMID:30018004
- npr2: (Adult, RT-PCR) PMID:30018004
- npr3: (Adult, RT-PCR) PMID:30018004
- npy: (Adult, RT-PCR) PMID:23508731
- npy2r: (Adult, RT-PCR) PMID:23508731
- npy4r (neuropeptide Y receptor Y4): (Adult, RT-PCR) PMID:23508731
- npy7r: (Adult, RT-PCR) PMID:23508731
- npy8ar: (Adult, RT-PCR) PMID:23508731
- npy8br: (Adult, RT-PCR) PMID:23508731
- nr1h3: (Adult, RT-PCR) PMID:18297735
- nr1i2: (Adult, RT-PCR) PMID:24121122
- nr3c1 (nuclear receptor subfamily 3, group C, member 1 (glucocorticoid receptor)): (Adult, RT-PCR) PMID:21887296
- nr3c2: (Adult, RT-PCR) PMID:21887296
- nras: (Adult, RT-PCR) PMID:18682746
- nsd2: (Adult, RT-PCR) PMID:20946879
- ntf3 (neurotrophin 3): (Adult, RNA in situ) PMID:35737348; (Adult, RT-PCR) PMID:35737348
- ntrk1: (Adult, RT-PCR) PMID:35737348
- ntrk2b: (Adult, RNA in situ) PMID:35737348; (Adult, RT-PCR) PMID:35737348
- ntrk3a: (Adult, RNA in situ) PMID:35737348; (Adult, RT-PCR) PMID:35737348
- numbl: (Adult, RT-PCR) PMID:16701985
- nup133 (nucleoporin 133): (Adult, RT-PCR) PMID:30427554
- nup214: (Adult, RT-PCR) PMID:31186352
- oclnb: (Adult, RT-PCR) PMID:20553723
- ocrl: (Adult, RT-PCR) PMID:22210625; (Adult, western) PMID:22210625; 1 more
- oip5-as1: (Adult, RT-PCR) PMID:31043511
- otud6b: (Adult, RT-PCR) PMID:34183367
- oxr1a: (Adult, RT-PCR) PMID:34111665; (Adult, RT-PCR) PMID:32987694
- oxr1b: (Adult, RT-PCR) PMID:34111665
- oxt: (Adult, RT-PCR) PMID:21104292
- oxtra: (Adult, RT-PCR) PMID:21104292
- oxtrb: (Adult, RT-PCR) PMID:21104292
- p4htmb (prolyl 4-hydroxylase, transmembrane b): (Adult, RT-PCR) PMID:20952382
- pacsin1a: (Adult, RT-PCR) PMID:35616009
- pacsin1b: (Adult, RT-PCR) PMID:35616009
- pacsin2: (Adult, RT-PCR) PMID:35616009
- pacsin3: (Adult, RT-PCR) PMID:35616009
- panx1a: (Adult, RT-PCR) PMID:18649188; (Adult, RT-PCR) PMID:22922822
- panx1b: (Adult, RT-PCR) PMID:22922822
- panx3: (Adult, RT-PCR) PMID:22922822
- pappa2: (Adult, RT-PCR) PMID:25236600
- pappab: (Adult, RT-PCR) PMID:23430244
- pax5: (Adult, RT-PCR) PMID:36291730
- pcmt1: (Adult, RT-PCR) PMID:33552132
- pcmtl: (Adult, RT-PCR) PMID:33552132
- pcna: (Adult, western) PMID:16028068; (Adult, immunohistochemistry) PMID:16028068
- pcsk1: (Adult, RT-PCR) PMID:24178295
- pcsk2: (Adult, RT-PCR) PMID:24178295
- pcsk5a: (Adult, RT-PCR) PMID:24178295
- pcsk5b: (Adult, RT-PCR) PMID:24178295
- pcsk7: (Adult, RT-PCR) PMID:24178295
- pcsk9: (Adult, RT-PCR) PMID:24178295
- pde1a: (Adult, RT-PCR) PMID:24700876
- pde9aa: (Adult, RT-PCR) PMID:32826058
- pde9ab: (Adult, RT-PCR) PMID:32826058
- pde9ac: (Adult, RT-PCR) PMID:32826058
- pdia3: (Adult, RT-PCR) PMID:26227973
- pglyrp5: (Adult, RT-PCR) PMID:17296228
- phf6: (Adult, RT-PCR) PMID:33251223
- pias4a: (Adult, RT-PCR) PMID:22345667
- pias4b: (Adult, RT-PCR) PMID:22345667
- pkd2: (Adult, western) PMID:16943304; (Adult, RNA in situ) PMID:16943304
- pkz: (Adult, RT-PCR) PMID:31293590
- pmaip1: (Adult, RT-PCR) PMID:16888646
- polm: (Adult, RT-PCR) PMID:17701034
- ppargc1a: (Adult, RT-PCR) PMID:27856326
- ppox: (Adult, RT-PCR) PMID:38040044
- ppp2r3a: (Adult, RT-PCR) PMID:27845735
- prf1.1: (Adult, RT-PCR) PMID:26087843
- prf1.2 (perforin 1.2): (Adult, RT-PCR) PMID:26087843
- prf1.3: (Adult, RT-PCR) PMID:26087843
- prf1.5: (Adult, RT-PCR) PMID:26087843
- prf1.6: (Adult, RT-PCR) PMID:26087843
- prf1.9: (Adult, RT-PCR) PMID:26087843
- prkdc: (Adult, western) PMID:27566103; (Adult, immunohistochemistry) PMID:27566103
- prkg1a: (Adult, RT-PCR) PMID:30269816
- prkg1b: (Adult, RT-PCR) PMID:30269816
- prkg2: (Adult, RT-PCR) PMID:30269816
- prkg3: (Adult, RT-PCR) PMID:30269816
- prl2: (Adult, RT-PCR) PMID:19584915
- prmt5 (protein arginine methyltransferase 5): (Adult, western) PMID:31533925
- prnprs3: (Larval:Days 7-13, RNA in situ) PMID:15654888; (Larval:Days 14-20, RNA in situ) PMID:15654888
- prom1a: (Adult, RT-PCR) PMID:20503380
- prrx1a: (Adult, expression assay) PMID:24486528
- ptger1a: (Adult, RT-PCR) PMID:22617193
- ptger1b: (Adult, RT-PCR) PMID:22617193
- ptger1c: (Adult, RT-PCR) PMID:23892039; (Adult, RT-PCR) PMID:22617193
- ptger2a: (Adult, RT-PCR) PMID:23770421
- ptger2b: (Adult, RT-PCR) PMID:23770421
- ptger4b (prostaglandin E receptor 4 (subtype EP4) b): (Adult, RT-PCR) PMID:23770421
- ptgfr: (Adult, RT-PCR) PMID:22617193
- ptgir: (Adult, RT-PCR) PMID:23770421
- ptgs1 (prostaglandin-endoperoxide synthase 1): (Adult, RT-PCR) PMID:17112475
- ptgs2a: (Adult, RT-PCR) PMID:17112475
- ptgs2b: (Adult, RT-PCR) PMID:17112475
- pth1a: (Adult, RT-PCR) PMID:24169558
- pth1b: (Adult, RT-PCR) PMID:24169558
- pth1r: (Adult, RT-PCR) PMID:25872007
- pth2ra: (Adult, RT-PCR) PMID:25872007
- ptpn11a: (Adult, RT-PCR) PMID:19013191
- ptpn12: (Adult, RT-PCR) PMID:26250342
- ptpn6: (Adult, RT-PCR) PMID:19013191
- pum2: (Adult, RT-PCR) PMID:21660475
- pycard: (Adult, RT-PCR) PMID:39916610; (Adult, RT-PCR) PMID:19699229; 1 more
- pygb: (Adult, RT-PCR) PMID:20138234
- pygl: (Adult, RT-PCR) PMID:20138234
- pygmb: (Adult, RT-PCR) PMID:20138234
- pyya: (Adult, RT-PCR) PMID:23508731
- pyyb: (Adult, RT-PCR) PMID:23508731
- rack1 (receptor for activated C kinase 1): (Adult, RT-PCR) PMID:34252160
- rag1: (Adult, RNA in situ) PMID:31822609; (Adult, RT-PCR) PMID:16996591; 2 more
- rag2: (Adult, RT-PCR) PMID:41439955; (Adult, RT-PCR) PMID:16996591
- rbp7a: (Adult, RT-PCR) PMID:20398800
- rbp7b: (Adult, RT-PCR) PMID:20398800
- rca2.1: (Adult, RT-PCR) PMID:25452563
- rela: (Adult, RT-PCR) PMID:32321758
- ren: (Larval:Days 7-13, RNA in situ) PMID:17535885; (Larval:Day 5, RNA in situ) PMID:15520368; 1 more
- rgn: (Adult, immunohistochemistry) PMID:21951853; (Adult, western) PMID:21951853
- rhag: (Adult, RT-PCR) PMID:17686885; (Larval:Days 7-13, RNA in situ) PMID:19279128
- rhcgb (Rh family C glycoprotein b): (Adult, RT-PCR) PMID:17686885; (Adult, immunohistochemistry) PMID:17686885
- rigi (RNA sensor RIG-I): (Adult, RT-PCR) PMID:25265425
- ripk1l: (Adult, RT-PCR) PMID:35981661
- ripk2: (Adult, RT-PCR) PMID:19699229
- rp2: (Adult, RT-PCR) PMID:21282572
- rpgrb: (Adult, RT-PCR) PMID:26431479
- rpl13a: (Adult, RT-PCR) PMID:20349143
- rrm2 (ribonucleotide reductase M2 polypeptide): (Adult, RT-PCR) PMID:21887375
- rrm2b: (Adult, RT-PCR) PMID:21194559
- rspo1: (Adult, RT-PCR) PMID:20349143
- runx1: (Larval:Day 5, RNA in situ) PMID:17157041
- s1pr1: (Adult, RT-PCR) PMID:23229546
- s1pr2: (Adult, RT-PCR) PMID:23229546
- s1pr3a: (Adult, RT-PCR) PMID:23229546
- s1pr3b: (Adult, RT-PCR) PMID:23229546
- s1pr4: (Adult, RT-PCR) PMID:23229546
- s1pr5a: (Adult, RT-PCR) PMID:23229546
- sacs: (Adult, RT-PCR) PMID:23280630
- sat1a.1: (Adult, RT-PCR) PMID:23326562
- sat1a.2: (Adult, RT-PCR) PMID:23326562
- sat1b: (Adult, RT-PCR) PMID:23326562
- sel1l: (Adult, RT-PCR) PMID:29215726
- sema4d: (Adult, RT-PCR) PMID:23466355
- sgpl1: (Adult, RT-PCR) PMID:23229546
- sgpp1b: (Adult, RT-PCR) PMID:23229546
- shox: (Adult, RT-PCR) PMID:25483930
- si:ch211-195h23.3: (Adult, RT-PCR) PMID:19699229
- si:ch211-213d14.3: (Adult, RT-PCR) PMID:31043511
- si:ch211-51c14.1: (Adult, RT-PCR) PMID:35616009
- si:ch73-89b15.3: (Adult, RT-PCR) PMID:33662568
- si:dkey-30c15.17: (Adult, RT-PCR) PMID:33662568
- siae (sialic acid acetylesterase): (Adult, RT-PCR) PMID:28922741
- sigirr: (Adult, RT-PCR) PMID:27206770; (Adult, western) PMID:27206770
- sik1 (salt-inducible kinase 1): (Adult, RNA-seq) PMID:34083748
- six6a: (Adult, RT-PCR) PMID:30765521
- six6b: (Adult, RT-PCR) PMID:30765521
- slbp: (Adult, RT-PCR) PMID:30185624
- slc12a10.1: (Adult, RT-PCR) PMID:19279294
- slc12a10.3: (Adult, RT-PCR) PMID:19279294
- slc12a3: (Adult, RT-PCR) PMID:23636770; (Adult, RT-PCR) PMID:19279294; 1 more
- slc13a1: (Adult, RT-PCR) PMID:18544660
- slc13a3: (Larval:Day 5, RNA in situ) PMID:21873665
- slc15a1b: (Adult, RT-PCR) PMID:31890051
- slc15a2: (Adult, RT-PCR) PMID:16317081
- slc16a2: (Adult, RT-PCR) PMID:21952246
- slc19a1: (Juvenile:Days 30-44, RT-PCR) PMID:38324257; (Adult, RT-PCR) PMID:38324257
- slc22a13b: (Adult, RT-PCR) PMID:27519738
- slc22a16: (Adult, RT-PCR) PMID:27519738
- slc22a2 (solute carrier family 22 member 2): (Adult, RT-PCR) PMID:27519738
- slc22a21: (Adult, RT-PCR) PMID:25746775
- slc22a3: (Adult, RT-PCR) PMID:27519738
- slc22a5: (Adult, RT-PCR) PMID:27519738
- slc22a6l: (Adult, RT-PCR) PMID:27519738
- slc22a7b.1: (Adult, RT-PCR) PMID:27519738
- slc22a7b.2: (Adult, RT-PCR) PMID:27519738
- slc22a7b.3: (Adult, RT-PCR) PMID:27519738
- slc25a14: (Adult, RT-PCR) PMID:21464954
- slc25a27: (Adult, RT-PCR) PMID:21464954
- slc25a37: (Adult, RT-PCR) PMID:38040044
- slc26a3.1: (Larval:Days 7-13, RNA in situ) PMID:19801433; (Adult, RT-PCR) PMID:19641131
- slc26a4: (Larval:Days 7-13, RNA in situ) PMID:19801433; (Adult, RT-PCR) PMID:19641131; 1 more
- slc26a6l1: (Larval:Days 7-13, RNA in situ) PMID:19801433
- slc2a10: (Adult, RT-PCR) PMID:19458281
- slc2a11a: (Adult, RT-PCR) PMID:19458281
- slc2a11b (solute carrier family 2 member 11b): (Adult, RT-PCR) PMID:19458281
- slc2a11l: (Adult, RT-PCR) PMID:19458281
- slc2a12: (Adult, RT-PCR) PMID:19458281
- slc2a13b: (Adult, RT-PCR) PMID:19458281
- slc2a15b: (Adult, RT-PCR) PMID:19458281
- slc2a1a: (Adult, RT-PCR) PMID:19458281
- slc2a1b: (Adult, RT-PCR) PMID:19458281
- slc2a1l: (Adult, RT-PCR) PMID:19458281
- slc2a2: (Adult, RT-PCR) PMID:19458281; (Adult, RT-PCR) PMID:19776250
- slc2a3a: (Adult, RT-PCR) PMID:19458281
- slc2a5: (Adult, RT-PCR) PMID:19458281
- slc2a6: (Adult, RT-PCR) PMID:19458281
- slc2a8: (Adult, RT-PCR) PMID:19458281
- slc2a9l1: (Adult, RT-PCR) PMID:19458281
- slc2a9l2: (Adult, RT-PCR) PMID:19458281
- slc34a2a: (Adult, immunohistochemistry) PMID:12488247
- slc34a2b: (Adult, immunohistochemistry) PMID:12488247
- slc39a1: (Adult, RT-PCR) PMID:15683366
- slc39a10 (solute carrier family 39 member 10): (Juvenile:Days 45-89, expression assay) PMID:18477665; (Juvenile:Days 30-44, expression assay) PMID:18477665
- slc41a1: (Adult, RT-PCR) PMID:30417250
- slc46a1: (Juvenile:Days 30-44, RT-PCR) PMID:38324257; (Adult, RT-PCR) PMID:38324257
- slc47a1: (Adult, RT-PCR) PMID:27357367
- slc47a2.1: (Adult, RT-PCR) PMID:27357367
- slc47a3: (Adult, RT-PCR) PMID:27357367
- slc47a4: (Adult, RT-PCR) PMID:27357367
- slc47a5: (Adult, RT-PCR) PMID:27357367
- slc48a1a: (Adult, RT-PCR) PMID:30248094
- slc48a1b: (Adult, RT-PCR) PMID:30248094
- slc4a11: (Adult, RT-PCR) PMID:21123736
- slc4a1a: (Adult, RT-PCR) PMID:21123736
- slc4a2a: (Adult, RT-PCR) PMID:21123736
- slc4a2b: (Adult, RT-PCR) PMID:21123736
- slc4a4a: (Adult, RT-PCR) PMID:21123736; (Adult, RT-PCR) PMID:19625604
- slc4a4b: (Adult, RT-PCR) PMID:21123736
- slc7a6os: (Adult, RT-PCR) PMID:25803583
- slc8a1b: (Adult, RT-PCR) PMID:17915033; (Adult, RT-PCR) PMID:38727814
- slc8a4a: (Adult, RT-PCR) PMID:17915033; (Adult, RT-PCR) PMID:18971388
- slc9a2: (Adult, RT-PCR) PMID:17913841
- slc9a3.1: (Adult, RT-PCR) PMID:17913841
- slc9a3.2: (Adult, RT-PCR) PMID:17913841
- slc9a8: (Adult, RT-PCR) PMID:17913841
- slco1d1: (Adult, RT-PCR) PMID:24126916; (Adult, RT-PCR) PMID:26055554; 1 more
- slco1f1 (solute carrier organic anion transporter family, member 1F1): (Adult, RT-PCR) PMID:26055554; (Adult, RT-PCR) PMID:19931635
- slco2a1: (Adult, RT-PCR) PMID:19931635
- slco2b1: (Adult, RT-PCR) PMID:19931635
- slco3a1a: (Adult, RT-PCR) PMID:19931635
- slco3a1b: (Adult, RT-PCR) PMID:19931635
- slco5a1a: (Adult, RT-PCR) PMID:19931635
- smad4a: (Adult, RT-PCR) PMID:27477184
- smyd3: (Adult, RT-PCR) PMID:21887258
- smyd5: (Adult, RT-PCR) PMID:27377701
- sncb: (Adult, RT-PCR) PMID:19235732
- sncga: (Adult, RT-PCR) PMID:19235732
- soat1: (Adult, RT-PCR) PMID:27936201
- socs1a: (Adult, RT-PCR) PMID:24183820; (Adult, RT-PCR) PMID:21421851; 1 more
- socs9: (Adult, RT-PCR) PMID:39334830
- sod2 (superoxide dismutase 2, mitochondrial): (Adult, RT-PCR) PMID:25385799
- sox11a: (Adult, RT-PCR) PMID:33061816
- sox11b: (Adult, RT-PCR) PMID:33061816
- sox9a: (Adult, RT-PCR) PMID:15818483
- sox9b: (Adult, RT-PCR) PMID:15818483
- sp2: (Adult, RT-PCR) PMID:19959469
- sphk2: (Adult, RT-PCR) PMID:23229546
- spi1a: (Adult, RT-PCR) PMID:19131555
- sptan1: (Adult, RNA-seq) PMID:34083748
- spx: (Adult, RT-PCR) PMID:23623870
- st3gal1: (Adult, RT-PCR) PMID:25534026
- st3gal2 (ST3 beta-galactoside alpha-2,3-sialyltransferase 2): (Adult, RT-PCR) PMID:25534026
- st3gal3b: (Adult, RT-PCR) PMID:25534026
- st3gal4: (Adult, RT-PCR) PMID:25534026
- st3gal5: (Adult, RT-PCR); (Adult, RT-PCR) PMID:25534026
- st3gal7: (Larval:Day 6, RNA in situ) PMID:19542236; (Adult, RT-PCR)
- st6gal1: (Adult, RT-PCR) PMID:20855889
- st6gal2b: (Adult, RT-PCR) PMID:20855889
- st8sia1: (Adult, RT-PCR) PMID:18642128
- st8sia2: (Adult, RT-PCR) PMID:18642128
- st8sia6: (Adult, RT-PCR) PMID:18642128
- stat1a: (Adult, RT-PCR) PMID:24990885; (Adult, RT-PCR) PMID:27418527
- stat1b: (Adult, RT-PCR) PMID:24990885
- stat6: (Adult, RT-PCR) PMID:27418527; (Adult, RT-PCR) PMID:19961539
- stc1l: (Adult, RT-PCR) PMID:19073903
- stc2a: (Adult, RT-PCR) PMID:41573204
- steap3: (Adult, RT-PCR) PMID:38040044
- sting1: (Adult, RT-PCR) PMID:32285982
- syce2: (Adult, RT-PCR) PMID:15737632
- tac1 (tachykinin precursor 1): (Adult, RT-PCR) PMID:22430310
- tac3a: (Adult, RT-PCR) PMID:22689988; (Adult, RT-PCR) PMID:22580006; 1 more
- tac3b: (Adult, RT-PCR) PMID:22430310; (Adult, RT-PCR) PMID:22689988; 1 more
- tacr3a: (Adult, RT-PCR) PMID:22580006
- tacr3l: (Adult, RT-PCR) PMID:22580006
- tal1: (Larval:Days 7-13, RNA in situ) PMID:17157041; (Larval:Day 5, RNA in situ) PMID:17157041
- tbx21: (Adult, RT-PCR) PMID:27418527; (Adult, RT-PCR) PMID:19961539
- tbx2b: (Adult, RT-PCR) PMID:34613771
- tbxa2r: (Adult, RT-PCR) PMID:23892039
- tectb (tectorin beta): (Adult, RT-PCR) PMID:21829695
- tert: (Adult, RT-PCR) PMID:18157659
- tesmin: (Adult, RT-PCR) PMID:35293264
- tet1: (Adult, RT-PCR) PMID:24396069; (Adult, RT-PCR) PMID:27418527
- tet2: (Adult, RT-PCR) PMID:27418527; (Adult, RT-PCR) PMID:24396069
- tet3: (Adult, RT-PCR) PMID:27418527; (Adult, RT-PCR) PMID:24396069
- tfa: (Adult, RT-PCR) PMID:38040044
- tfr1a: (Adult, RT-PCR) PMID:38040044
- th: (Adult, RT-PCR) PMID:19603179
- th2: (Adult, RT-PCR) PMID:19603179
- thraa: (Adult, western) PMID:26802880
- ticam1: (Adult, RT-PCR) PMID:18390719
- tlr21: (Adult, RT-PCR) PMID:22729906; (Adult, RT-PCR) PMID:24282308
- tlr22 (toll-like receptor 22): (Adult, RT-PCR) PMID:22729906
- tlr3: (Adult, RT-PCR) PMID:16777275; (Adult, RT-PCR) PMID:15829296
- tlr9: (Adult, RT-PCR) PMID:16777275; (Adult, RT-PCR) PMID:24282308
- tm9sf1: (Adult, RT-PCR) PMID:20820770
- tm9sf2: (Adult, RT-PCR) PMID:20820770
- tm9sf3: (Adult, RT-PCR) PMID:20820770
- tm9sf4: (Adult, RT-PCR) PMID:20820770
- tm9sf5: (Adult, RT-PCR) PMID:20820770
- tmem218: (Adult, RT-PCR) PMID:35137054
- tmem39b: (Adult, RT-PCR) PMID:36232766
- tmem47: (Adult, RT-PCR) PMID:23726886
- tmem67 (transmembrane protein 67): (Adult, western) PMID:33574160; (Adult, RT-PCR) PMID:33574160
- tmprss4a: (Adult, RT-PCR) PMID:21657981
- tmprss4b: (Adult, RT-PCR) PMID:21657981
- tmsb (thymosin, beta): (Adult, RT-PCR) PMID:30703548
- tnfa: (Adult, RT-PCR) PMID:25988382; (Adult, RT-PCR) PMID:16777275
- tnfb: (Adult, RT-PCR) PMID:15759114
- tnfrsf18: (Adult, RT-PCR) PMID:19598108
- tnfsf12: (Adult, RT-PCR) PMID:22161014
- tnfsf18: (Adult, RT-PCR) PMID:19598108
- tnksb (tankyrase, TRF1-interacting ankyrin-related ADP-ribose polymerase b): (Adult, RT-PCR) PMID:26169937
- tp53bp2a: (Adult, RT-PCR) PMID:24362258
- tp53bp2b: (Adult, RT-PCR) PMID:24362258
- tp73 (tumor protein p73): (Adult, RT-PCR) PMID:15541366
- tpte: (Adult, RT-PCR) PMID:36088390
- trac: (Adult, RT-PCR) PMID:37664942; (Adult, RT-PCR) PMID:20012603; 3 more
- traf6: (Adult, RT-PCR) PMID:15829296
- trim25 (tripartite motif containing 25): (Adult, RT-PCR) PMID:42103230
- trim3a (tripartite motif containing 3a): (Adult, RT-PCR) PMID:22300786
- trim69: (Adult, RT-PCR) PMID:27031046
- trpa1b: (Adult, RT-PCR) PMID:39587668
- trpm6 (transient receptor potential cation channel, subfamily M, member 6): (Adult, RT-PCR) PMID:23636770
- trpm7: (Larval:Days 14-20, RNA in situ) PMID:15823540; (Larval:Days 21-29, RNA in situ) PMID:15823540
- trpv6: (Adult, RT-PCR) PMID:15947067
- tulp3: (Adult, RT-PCR) PMID:35397207
- txndc12: (Adult, RT-PCR) PMID:30359749
- tyrobp (transmembrane immune signaling adaptor TYROBP): (Adult, RT-PCR) PMID:17719728
- ucp1: (Adult, RT-PCR) PMID:21464954
- ucp2 (uncoupling protein 2): (Adult, RT-PCR) PMID:21464954
- ucp3: (Adult, RT-PCR) PMID:21464954
- ugt1a5: (Adult, RT-PCR) PMID:24728488
- ugt1b1: (Adult, RT-PCR) PMID:24728488
- ugt1b2: (Adult, RT-PCR) PMID:24728488
- ugt1b3: (Adult, RT-PCR) PMID:24728488
- ugt1b4 (UDP glucuronosyltransferase 1 family, polypeptide B4): (Adult, RT-PCR) PMID:24728488
- ugt1b5 (UDP glucuronosyltransferase 1 family, polypeptide B5): (Adult, RT-PCR) PMID:24728488
- ugt2a1: (Adult, RT-PCR) PMID:24728488
- ugt2a2: (Adult, RT-PCR) PMID:24728488
- ugt2a3: (Adult, RT-PCR) PMID:24728488
- ugt2a5 (UDP glucuronosyltransferase 2 family, polypeptide A5): (Adult, RT-PCR) PMID:24728488
- ugt2b1: (Adult, RT-PCR) PMID:24728488
- ugt2b5: (Adult, RT-PCR) PMID:24728488
- ugt5a2: (Adult, RT-PCR) PMID:24728488
- ugt5a5: (Adult, RT-PCR) PMID:24728488
- ugt5b1: (Adult, RT-PCR) PMID:24728488
- ugt5b2: (Adult, RT-PCR) PMID:24728488
- ugt5b4: (Adult, RT-PCR) PMID:24728488
- ugt5c2: (Adult, RT-PCR) PMID:24728488
- ugt5c3: (Adult, RT-PCR) PMID:24728488
- ugt5f1: (Adult, RT-PCR) PMID:24728488
- ugt5g1: (Adult, RT-PCR) PMID:24728488
- unc119a2: (Adult, RT-PCR) PMID:34155518
- unc93b1 (unc-93 homolog B1, TLR signaling regulator): (Adult, RT-PCR) PMID:24282308
- urod: (Adult, RT-PCR) PMID:38040044
- uros: (Adult, RT-PCR) PMID:38040044
- vdra: (Adult, RT-PCR) PMID:23029160; (Adult, RT-PCR) PMID:28514663
- vdrb: (Adult, RT-PCR) PMID:28514663; (Adult, RT-PCR) PMID:23029160
- vhl (von Hippel-Lindau tumor suppressor): (Adult, RT-PCR) PMID:27777301
- vipr1b (vasoactive intestinal peptide receptor 1b): (Adult, RT-PCR) PMID:18757498
- vipr2: (Adult, RT-PCR) PMID:18757498
- vkorc1: (Adult, RT-PCR) PMID:25792234
- wdr81: (Adult, RT-PCR) PMID:27390838
- wt1a: (Adult, RT-PCR) PMID:16292775
- wt1b (WT1 transcription factor b): (Adult, RT-PCR) PMID:16292775; (Adult, RNA in situ) PMID:21270795
- xgb: (Adult, RT-PCR) PMID:27407144
- zbtb16a: (Adult, RT-PCR) PMID:26719025
- zbtb16b (zinc finger and BTB domain containing 16b): (Adult, RT-PCR) PMID:26719025
- zfpl1: (Adult, RT-PCR) PMID:22210625
- zgc:100846: (Adult, RT-PCR) PMID:23720273
- zgc:113210: (Adult, RT-PCR) PMID:19693699
- zgc:55558 (zgc:55558): (Adult, RT-PCR) PMID:18682746
- znf365: (Adult, RT-PCR) PMID:29042450
- znf687a (zinc finger protein 687a): (Adult, RT-PCR) PMID:26849110
- znf687b: (Adult, RT-PCR) PMID:26849110
- zranb2: (Adult, RT-PCR) PMID:26740623

Further genes annotated to more specific terms (109):
abcb4, abcb5, abcd1, asxl1, atf4a, atf6, bglap, bty, caiap, caspa, cav1, ccl25b, cd180, cd37, cd79b, cdkn1a, cebp1, cebpa, cebpd, col1a1a, csf1rb, cubn, cxcr4a, cxcr4b, cyp11a1.1,
cyp11a1.2, cyp17a1, cyp17a2, cyp19a1a, cyp21a2, dbh, ddit3, dhx58, elovl4a, elovl4b, etv4, f11r.1, fdx1b, foxj1a, foxp3b, gla, gsdmea, gsdmeb, gss, hadhaa, hadhab, hamp, hsd11b2, hsd3b1, hsd3b2,
icn, icn2, ifnphi2, ifnphi3, ight2, igiv1s1, il2rb, irf3, irx1a, irx1b, itga2b, lck, lclat1, lhx1a, ly86, mafba, mc1r, mc2r, mir223, mpl, mrap, mrap2a, mrap2b, mxb, nfkb2,
nlrp1, nphs1, nphs2, nr5a1a, pax2a, pglyrp2, pglyrp6, prox1a, s100a1, s100a10a, s100a10b, s100a11, s100b, s100t, s100v1, s100v2, s100z, slc12a1, slc16a1b, slc16a3b, slc20a1a, slc6a4a, slc6a4b, socs1b, spi1b,
star, stub1, tafazzin, tapt1b, tgfb1a, tjp3, tnfsf14a, tp53, vegfaa
